GO term: mRNA 3'-end processing by stem-loop binding and cleavage
Species: Drosophila melanogaster
Database: Gene Ontology annotations
Description: Any mRNA 3'-end processing that involves the binding to and cleavage of a stem-loop structure. For example, histone mRNAs contain a highly conserved stem-loop sequence at the 3' end of the mRNA with a 6 base pairs (bp) stem and a 4-nt loop. The mRNA is cleaved between these two elements, after the fourth or fifth nucleotide, which is typically an adenosine.
Identifier: GO:0006398
Parent terms: is a histone mRNA metabolic process; is a mRNA 3'-end processing
Aspect: biological process
Evidence codes: IBA biological aspect of ancestor; IDA direct assay; IEA electronic annotation; IMP mutant phenotype

Genes annotated directly (9):
- Cpsf100 (Cleavage and polyadenylation specificity factor 100): involved in, IMP PMID:18042462; IMP PMID:19450530; IEA; IBA
- Cpsf73 (Cleavage and polyadenylation specificity factor 73): involved in, IMP PMID:18042462; IMP PMID:19450530; IBA; IEA
- Fip1 (Factor interacting with poly(A) polymerase 1): involved in, IMP PMID:18042462; IBA
- FLASH (FLICE-associated huge protein): involved in, IMP PMID:19854135; IMP PMID:32094262
- Lsm10 (Lsm10): involved in, IMP PMID:18042462; IMP PMID:19620235; IBA
- Lsm11 (Lsm11): involved in, IMP PMID:18042462; IMP PMID:19450530; IMP PMID:19620235; IBA
- Slbp (Stem-loop binding protein): involved in, IMP PMID:11157774; IDA PMID:12192062; IMP PMID:14999087; IMP PMID:16495235; 3 more
- snRNA:U7 (small nuclear RNA U7): involved in, IMP PMID:16495235; IMP PMID:18042462
- Sym (Symplekin): involved in, IMP PMID:18042462; IMP PMID:19450530; IMP PMID:25493544
